# superoxide dismutase copper chaperone complex

Organism: Gallus gallus
Source: Gene Ontology annotations
Aspect: cellular component
Evidence codes: IEA electronic annotation

A protein complex which is capable of superoxide dismutase copper chaperone activity.

Genes annotated directly (1):
- CCS (copper chaperone for superoxide dismutase): part of, IEA

Identifier: GO:1902694
Parent terms: is a metallochaperone complex
